MP:0010018 pulmonary vascular congestion
Mus musculus, Enrichr library MGI Mammalian Phenotype 2017

Set type: genes associated with a phenotype

Genes (20):
Tfap2b Lpl Gbe1 Pdlim7 Kifap3 Ace2 Hey2 Adipoq Mecom Epha3 Abca3 Pikfyve Slit3 Pecam1 Abca12 Morf4l1 Runx2 Gys1 Dnm1l Nos3
